Organism: Danio rerio
Source: Alliance of Genome Resources disease annotations
Evidence codes: IEA electronic annotation; TAS traceable author statement

Associated genes (1):
- abhd12 (abhydrolase domain containing 12, lysophospholipase): implicated, TAS PMID:27890673 | implicated via orthology, IEA based on ABHD12 (Hsa), Abhd12 (Mmu)

Disease: PHARC syndrome
A syndrome that is characterized by polyneuropathy, hearing loss, cerebellar ataxia, retinitis pigmentosa and early-onset cataract.
Identifier: DOID:0080181
Synonyms: ABHD12-RELATED CONDITION; ABHD12-RELATED DISORDERS; PHARC; polyneuropathy, hearing loss, ataxia, retinitis pigmentosa, and cataract; polyneuropathy, hearing loss, ataxia, retinitis pigmentosa and cataract (PHARC); polyneyropathy, hearing loss, ataxia, retinitis pigmentosa, and cataract
Parent terms: is a autosomal recessive disease; is a retinitis pigmentosa; is a polyneuropathy; is a syndrome; is a cataract; is a Ataxia
